# Hepatolenticular Degeneration

Organism: Homo sapiens
Source: Enrichr library DisGeNET
Set type: genes associated with a disease
Resource: https://www.disgenet.org

Genes (68):
- IL1B (interleukin 1 beta)
- OPA1 (OPA1 mitochondrial dynamin like GTPase)
- ESD (esterase D)
- TNF (tumor necrosis factor)
- OPRL1 (opioid related nociceptin receptor 1)
- ATP7B (ATPase copper transporting beta)
- BHMT (betaine--homocysteine S-methyltransferase)
- PNPLA3 (patatin like domain 3, 1-acylglycerol-3-phosphate O-acyltransferase)
- AHCY (adenosylhomocysteinase)
- CAT (catalase)
- G6PD (glucose-6-phosphate dehydrogenase)
- CRP (C-reactive protein)
- CCS (copper chaperone for superoxide dismutase)
- APOE (apolipoprotein E)
- DMD (dystrophin)
- DNAH8 (dynein axonemal heavy chain 8)
- FXN (frataxin)
- CLU (clusterin)
- BDNF (brain derived neurotrophic factor)
- PPP3CB (protein phosphatase 3 catalytic subunit beta)
- CYP27B1 (cytochrome P450 family 27 subfamily B member 1)
- CHMP2B (charged multivesicular body protein 2B)
- IL2 (interleukin 2)
- XIAP (X-linked inhibitor of apoptosis)
- RB1 (RB transcriptional corepressor 1)
- HFE (homeostatic iron regulator)
- HAMP (hepcidin antimicrobial peptide)
- HMGCR (3-hydroxy-3-methylglutaryl-CoA reductase)
- CXCL8 (C-X-C motif chemokine ligand 8)
- DMRT1 (doublesex and mab-3 related transcription factor 1)
- ALB (albumin)
- BRAF (B-Raf proto-oncogene, serine/threonine kinase)
- CP (ceruloplasmin)
- GOLM1 (golgi membrane protein 1)
- CPAT1 (cerebral palsy, ataxic 1)
- SOD2 (superoxide dismutase 2)
- CAMK2A (calcium/calmodulin dependent protein kinase II alpha)
- ANKS1B (ankyrin repeat and sterile alpha motif domain containing 1B)
- LOX (lysyl oxidase)
- GPX1 (glutathione peroxidase 1)
- GLUL (glutamate-ammonia ligase)
- ATP7A (ATPase copper transporting alpha)
- MT1X (metallothionein 1X)
- ASMT (acetylserotonin O-methyltransferase)
- SERPINA1 (serpin family A member 1)
- PPARG (peroxisome proliferator activated receptor gamma)
- ATOX1 (antioxidant 1 copper chaperone)
- SNCA (synuclein alpha)
- PRNP (prion protein (Kanno blood group))
- ANXA5 (annexin A5)
- LOXL2 (lysyl oxidase like 2)
- NF1 (neurofibromin 1)
- GPT (glutamic--pyruvic transaminase)
- SMPD1 (sphingomyelin phosphodiesterase 1)
- NDUFB7 (NADH:ubiquinone oxidoreductase subunit B7)
- SDHAF2 (succinate dehydrogenase complex assembly factor 2)
- MTHFR (methylenetetrahydrofolate reductase)
- IL6 (interleukin 6)
- COMMD1 (copper metabolism domain containing 1)
- TP53 (tumor protein p53)
- A2M (alpha-2-macroglobulin)
- IL10 (interleukin 10)
- SLC11A2 (solute carrier family 11 member 2)
- TIMP1 (TIMP metallopeptidase inhibitor 1)
- PNOC (prepronociceptin)
- NDUFAB1 (NADH:ubiquinone oxidoreductase subunit AB1)
- BEST1 (bestrophin 1)
- PPP3CA (protein phosphatase 3 catalytic subunit alpha)
